breast cancer(DOID:1612)
Caenorhabditis elegans, WormEnrichr library Human Diseases from WormBase 2018

Set type: genes linked to a human disease

Genes (13):
ppm-1.D, C53B4.3, rad-54.L, tsg-101, phb-1, chkr-2, akt-1, akt-2, age-1, let-60, dog-1, chk-2, epg-7
